fatty acid elongation
Aspergillus nidulans FGSC A4, Gene Ontology annotations

The elongation of a fatty acid chain by the sequential addition of two-carbon units.

Identifier: GO:0030497
Parent terms: is a fatty acid biosynthetic process
Child terms with annotated genes: fatty acid elongation, saturated fatty acid (3); fatty acid elongation, unsaturated fatty acid (3)
Aspect: biological process
Evidence codes: IBA biological aspect of ancestor; IEA electronic annotation

Genes annotated directly (2):
- AN5861: involved in, IBA; IEA
- ANIA_05000 (hypothetical protein): involved in, IBA

Further genes annotated to more specific terms (3):
ANIA_00981, ANIA_06435, ANIA_08117
